Transcription factor: Elf5 (E74-like factor 5)
Organism: Mus musculus
Source: UniBind robust binding sites (part 4 of 5)
Method: ChIP-seq peaks with a well-placed motif match, within 1000 bases of a transcription start site; from most of the collection's experiments

Genes with a site, most supported first, continued:
Zfp575, Pafah1b3, 4732471J01Rik, Lipe, B3gnt8, Rab4b, Gm44924, Sertad1, Prx, ENSMUSG00000087371, Zfp60, Zfp607a, Gm44744, Plekhg2, Ggn, ENSMUSG00000063623, Zfp14, Syne4, E130208F15Rik, Cox6b1, Lsr, Pepd, Nudt19, Dpy19l3, Uri1,
Plekhf1, AW146154, Gm20449, Klk8, Gm26247, Gm7238, Gm18256, Fuz, Ap2a1, Fcgrt, Rps11, Trpm4, ENSMUSG00000076036, Nucb1, ENSMUSG00000003271, ENSMUSG00000109602, Sergef, Svip, Tubgcp5, Tars3, Mef2a, Gm26176, Klhl25, ENSMUSG00000108788, Det1,
ENSMUSG00000108791, Gm44974, Arpin, Gm15880, Iqgap1, Gm44899, Gm44967, Ramac, Mesd, Gm49493, Abhd17c, ENSMUSG00000097016, Fah, Ccdc90b, Pcf11, Gm26862, Ndufc2, ENSMUSG00000108405, Myo7a, Acer3, Gm44975, Gm15635, Slco2b1, ENSMUSG00000109002, Gm37716,
Ucp3, Gm44545, Clpb, Inppl1, Xntrpc, Rnf121, Xndc1, Trim34a, Fhip1b, Taf10, Cyb5r2, Akip1, Eif4g2, Parva, ENSMUSG00000110207, Far1, ENSMUSG00000109968, Cyp2r1, ENSMUSG00000099211, ENSMUSG00000108401, Sox6, Nucb2, Gm45153, Smg1, 4930583K01Rik,
Tmc7, Lcmt1, Kdm8, Nfatc2ip, Tmem219, Cdipt, Cdiptos, Pagr1a, Pagr1b, Zfp771, Zfp747, Zfp764l1, Zfp688, Tmem265, Orai3, Sec23ip, Gm44672, Ate1, 2310057M21Rik, Acadsb, Ikzf5, Mgmt, Pgghg, Hras, Lrrc56,
Gatd1, Tollip, Syt8, Mrpl23, Gm28821, Nap1l4, Nadsyn1, Dhcr7, Smim38, Stxbp2, Timm44, Gm7461, Gm6410, Lig4, Abhd13, ENSMUSG00000109291, Rab20, Gm15353, Cul4a, Pcid2, Cdc16, Cln8, Agpat5, Gm10060, Fnta,
Rnf170, Hook3, Gm45692, Gm45251, Tti2, Snord13, ENSMUSG00000083588, 7420700N18Rik, Ppp2cb, Gsr, Gtf2e2, ENSMUSG00000049476, Leprotl1, Cldn23, Dlc1, Gm16192, Pcm1, Gm31786, Aga, Spcs3, Clcn3, Nek1, Gm10033, Sugp1, Mau2,
Borcs8, Rfxank, ENSMUSG00000079033, Slc25a42, Homer3, Uba52, Fkbp8, Mpv17l2, Pik3r2, ENSMUSG00000100691, Rpl18a, Myo9b, Haus8, Babam1, Gtpbp3, Mvb12a, Jak3, Zfp617, Rab8a, Gm16091, Calr3, Cherp, Med26, Prmt9, Gm45574,
Mmaa, ENSMUSG00000097174, Dnajb1, Nacc1, Farsa, Prdx2, Thsd8, Junb, Man2b1, Zfp791, Gm45425, Itfg1, Phkb, Aktip, Gapdh-ps16, Ciapin1, Coq9, Got2, Gm45895, Tradd, Fbxl8, Elmo3, Lrrc36, Atp6v0d1, ENSMUSG00000104168,
Pard6a, Acd, Thap11, Nutf2, ENSMUSG00000110586, Psmb10, Smpd3, Sntb2, Wwp2, Psmd7, Atxn1l, Ddx19b, Wdr59, Mon1b, Dnaaf1, Hsdl1, 6430548M08Rik, Gse1, Zcchc14, Cdt1, Trappc2l, Galns, Pabpn1l, Mir6396, Rpl13,
ENSMUSG00000064450, Trim67, Sprtn, Kcnk1, ENSMUSG00000110498, Gm26397, Tomm20, Alkbh8, Gucy1a2, Endod1, Zfp426, Olfm2, Dnmt1, Mrpl4, Fdx2, Gm49373, Raver1, ENSMUSG00000086016, ENSMUSG00000111497, Keap1, Ldlr, ENSMUSG00000097155, Acp5, Gm10701, Herpud2,
Gm29642, Septin7, Prdm10, ENSMUSG00000066771, ENSMUSG00000077483, Or8g21, ENSMUSG00000087047, Gm48710, Arhgef12, Nectin1, Cbl, ENSMUSG00000111088, Gm26306, ENSMUSG00000060380, Gm47204, Ift46, Kmt2a, ENSMUSG00000110773, Tmprss4, Gm47964, Pts, Gm47077, Il18, 4933407I05Rik, Zc3h12c,
ENSMUSG00000032048, Pstpip1, Ppcdc, Pml, Adpgk, 9230112J17Rik, ENSMUSG00000095956, Uaca, B930092H01Rik, Gm34424, Kif23, Cln6, Map2k5, 2300009A05Rik, Gm16759, Rpl4, Zwilch, ENSMUSG00000095892, Clpx, Spg21, Zfp609, Snx1, Rora, Gm10642, Rfx7,
4930509E16Rik, Gm44503, Dnaaf4, Tmod2, Elovl5, Gsta2, LOC118567730, ENSMUSG00000111774, Gm26146, Rwdd2a, Pgm3, Gm37545, Gm50488, ENSMUSG00000085541, Mrps22, Gm28586, Pccb, Gm36958, Cdv3, Uba5, Acad11, Dnajc13, Gm37563, Aste1, Nek11,
Col6a6, Tusc2, Ifrd2, Gm16343, Uba7, Inka1, ENSMUSG00000088955, Gmppb, Nicn1, Usp4, Klhdc8b, Ccdc71, Mir425, ENSMUSG00000092915, Mir191, Slc25a20, Trex1, Cdc25a, Dhx30, Smarcc1, Als2cl, Tmie, 4930520O04Rik, Dync1li1, Gm26962,
Gm31410, Gorasp1, Ttc21a, Rpsa, Gm47064, ENSMUSG00000110730, Cck, ENSMUSG00000093598, Gm47131, Bmp15, Otud5, Ebp, Jade3, Zfp182, Steep1, Zbtb33, Cul4b, Zdhhc9, Utp14a, Mecp2, Ikbkg, G6pdx, F8, Fundc2, Cfap47,
Tab3, Spin4, Heph, Hsf3, Gdpd2, Snx12, Nono, Ogt, ENSMUSG00000081004, Slc16a2, Pgk1, ENSMUSG00000081395, Chmp1b2, Chm, Diaph2, Rpl36a, Zmat1, Gprasp1, Armcx5, Tsc22d3, Vcf2, Apex2, Phf8, Nbdy, ENSMUSG00000109128,
Msl3, Mid1, G530011O06Rik, Rb1cc1, ENSMUSG00000090031, ENSMUSG00000054493, Rdh10, Gm20587, Paqr8, 6720483E21Rik, Gm28822, Smap1, Phf3, Prim2, 1700001G17Rik, Gm37354, Gm37127, Plekhb2, Lman2l, ENSMUSG00000089906, Inpp4a, ENSMUSG00000102231, Mir6349, Il1r2, Gm16894,
ENSMUSG00000041878, Uxs1, Tex30, 9330175M20Rik, Nabp1, Stk17b, Coq10b, ENSMUSG00000103030, Plcl1, 1700066M21Rik, 4930558J18Rik, Maip1, Tyw5, Aox3, Clk1, Gm20257, Als2, Gm37977, Fam117b, Wdr12, Nbeal1, Cyp20a1, Nrp2, Eef1b2, Ndufs1,
Cmklr2, Klf7, Gm28982, Ccnyl1, 2810408I11Rik, Fzd5, Lancl1, Bard1, Rufy4, Gm37931, Catip, A630095N17Rik, Gm28294, Chpf, Tmem198, ENSMUSG00000090486, ENSMUSG00000099364, Dock10, Agfg1, ENSMUSG00000093782, Ccl20, Gm7609, Gm52950, Sp140, Mir8096,
Pde6d, Dis3l2, Gm37447, Dgkd, Ugt1a6a, ENSMUSG00000099848, Lrrfip1, ENSMUSG00000100253, Per2, Sned1, Ing5, Panct2, Slco4c1, Gm37779, Kdsr, Nckap5, Mcm6, Pfkfb2, Gm37163, Il19, Fam72a, Rbbp5, 6030442K20Rik, Mdm4, Gm29257,
Atp2b4, Chi3l1, Platr1, Elf3, Timm17a, Tmem9, ENSMUSG00000104366, Aspm, Cdc73, Niban1, Gm29291, Zfp648, ENSMUSG00000103771, Soat1, Mrps14, Rabgap1l, Gm22357, Gm22489, Cenpl, Dars2, Dnm3, Prrx1, Slc19a2, ENSMUSG00000095752, Gm36980,
Uap1, Atf6, Mpz, Sdhc, B4galt3, Ppox, Pfdn2, Nit1, Nectin4, Pea15a, Casq1, Slamf8, Gm26801, Desi2, Hnrnpu, Sccpdh, Ahctf1, ENSMUSG00000073486, Cdc42bpa, Ephx1, Srp9, Trp53bp2, ENSMUSG00000073482, Iars2, Gm37785,
Gm38161, Ppp2r5a, Kcnh1, ENSMUSG00000094131, Utp25, Gm32250, Plekhg1, Akap12, Fbxo5, Ulbp1, Nup43, Katna1, Sash1, Shprh, Stx11, Adat2, Pex3, Ccdc28a, ENSMUSG00000096977, Arfgef3, Gm32926, Gm48483, Pex7, ENSMUSG00000110967, ENSMUSG00000097352,
Ccn2, L3mbtl3, Calhm6, Gtf3c6, Mettl24, Ak9, ENSMUSG00000090708, Afg1l, Snx3, ENSMUSG00000111293, Atg5, Gopc, Gm47580, Cep85l, Gm47641, Gm20597, Gja1, ENSMUSG00000098653, Mcu, ENSMUSG00000071280, Unc5b, Gm5424, Ctnna3, 1110002J07Rik, Gm26576,
Nrbf2, Gm49454, Gm29774, Bcr, Specc1l, Lrrc75b, Derl3, Pcnt, Mcm3ap, Ybey, Lss, ENSMUSG00000112612, Krtap10-25, Krtap10-24, Gm22394, Cfap410, Syde1, ENSMUSG00000112021, Plpp2, Ptbp1, Med16, ENSMUSG00000095023, Atp5f1d, Ndufs7, Csnk1g2,
Izumo4, Dot1l, Map2k2, Zbtb7a, Hmg20b, Fzr1, Gna11, Gm10778, ENSMUSG00000112110, Nfyb, Appl2, Mterf2, Abtb3, Gm19989, Nr1h4, Scyl2, 1500026H17Rik, Anks1b, Tmpo, ENSMUSG00000076238, Gm3523, Atp2b1, Poc1b, Rassf9, Tmtc2,
ENSMUSG00000084545, Pawr, E2f7, Osbpl8, Gm47865, Tph2, Tspan8, Ptprb, Cnot2, Gm31593, Frs2, Cpsf6, Mdm2, Gm38141, Gns, ENSMUSG00000112539, Gm35696, ENSMUSG00000112237, Mir546, Arhgap9, Hsd17b6, Rnf41, Smarcc2, Mir8105, Drg1,
Pik3ip1, Sf3a1, Ccdc157, Ascc2, Ewsr1, Rhbdd3, Gck, Zmiz2, H2az2, Tns3, Gm11992, Sun3, Fignl1, Fbxo48, Eldr, Pno1, Dnaaf10, Etaa1, ENSMUSG00000086468, Lgalsl, Gm12037, Gm23582, ENSMUSG00000092626, Papolg, ENSMUSG00000084769,
Vrk2, ENSMUSG00000068314, Cfap36, Asb3, Erlec1, ENSMUSG00000085772, Sh3pxd2b, Fgf18, Rars1, ENSMUSG00000087245, Lsm11, Mir8100, Gm12174, Trim41, Mapk9, Zfp879, Ppp2ca, ENSMUSG00000093006, Gm12223, Cdc42se2, Gpx3, Tnip1, Slc36a3os, Slc36a1, Fat2,
Galnt10, Gm24582, Irgm2, Gm12252, Gjc2, Mrpl55, 2610507I01Rik, Snap47, Jmjd4, Mprip, Rasd1, Dhrs7b, Prpsap2, Zswim7, Ttc19, Pigl, ENSMUSG00000086677, Hs3st3b1, Tmem238l, Myh8, Pfas, Borcs6, ENSMUSG00000072809, Vamp2, Cntrob,
Trappc1, Dnah2, Wrap53, Sat2, Tnfsf13os, Mir6924, 2810408A11Rik, Neurl4, Acadvl, Slc16a11, Spag7, Rabep1, C1qbp, Txndc17, 4933427D14Rik, Gm57849, Ggt6, Zzef1, Cyb5d2, Trpv3, Cluh, Mettl16, Ovca2, Liat1, Slc13a2,
Tmem97, Ccnq, Ksr1, Mir193a, Suz12, Rhot1, Tmem98, Ccl7, Ap2b1, E230016K23Rik, Synrg, Dusp14, Chct1, Brip1, Brip1os, Ypel2, ENSMUSG00000085798, Pctp, Nme2, Spata20, Acsf2, Gm11540, Mrpl27, Eme1, Xylt2,
Gm11542, Ppp1r9b, ENSMUSG00000085992, Tac4, Slc35b1, Gm29477, Nxph3, Phospho1, ENSMUSG00000085578, 4833417C18Rik, Hoxb1, Prr15l, Gm11532, Npepps, Gm11592, Mrpl45, Srcin1, ENSMUSG00000085586, ENSMUSG00000093004, Pip4k2b, B230217C12Rik, Gm11630, Erbb2, Top2a, Eif1,
Nt5c3b, Nkiras2, Rab5c, Stat5a, Psmc3ip, Psme3, Rdm1, ENSMUSG00000065767, Arl4d, Gm11627, ENSMUSG00000085733, ENSMUSG00000106014, ENSMUSG00000080694, Ddx42, Ccdc47, Polg2, Cep95, ENSMUSG00000099630, Gna13, Gm11696, Sox9, Cd300ld3, Rab37, Nherf1, Gga3,
Mrps7, Caskin2, Unc13d, Mrpl38, Foxj1, Prpsap1, Gm11742, Jmjd6, Mettl23, Birc5, ENSMUSG00000085434, Engase, Gm11748, Endov, A930037H05Rik, Mafg, Gm17178, Cenpx, Lrrc45, Rac3, Gps1, Rfng, Csnk1d, Fn3krp, Ptchd3,
Gm15643, Dnmt3a, Fam228a, Wdcp, Gm48076, Gm48558, Cimip5, Odc1, Iah1, Kidins220, ENSMUSG00000113774, Gm47799, Adi1, Eipr1, Dus4l, Cog5, Hbp1, Ccdc71l, Gm18726, Tspan13, Etv1, Scin, Dock4, Zfp277, Hectd1,
Nubpl, ENSMUSG00000112412, Gm24296, ENSMUSG00000112348, Trappc6b, Fancm, Gm47870, Mis18bp1, 9330151L19Rik, Gm49383, Klhdc1, Klhdc2, Vcpkmt, Pcnx4, Esr2, Mthfd1, Gm47525, ENSMUSG00000112784, Ppp1r36, Max, Fut8, ENSMUSG00000112150, Rad51b, Zfyve26, ENSMUSG00000112545,
Dcaf5, ENSMUSG00000112701, 1700052I22Rik, Dpf3, Fam161b, Coq6, Acyp1, Ttll5, Erg28, Cipc, Gm48873, Gm8557, Zc3h14, Foxn3, Lgmn, Lyset, Moap1, Btbd7, ENSMUSG00000021101, Papola, Ccnk, Setd3, Gm47980, Mir3071, Mir136,
Hsp90aa1, Gm26912, Gm48631, Traf3, Tnfaip2, Trmt61a, Coa8, Ppp1r13b, Kif26a, Zbtb42, ENSMUSG00000103898, Cdca4, Zfp386, Gm25112, Rnu7-ps1, Sp4, Asb13, Calml3, Pitrm1, Gm47665, Nkapl, H4c12, H4c17, ENSMUSG00000105256, ENSMUSG00000105839,
Gm11290, H2bc11, H2ac11, ENSMUSG00000105433, ENSMUSG00000104750, H2bc4, H2ac6, Prl6a1, Dusp22, Foxq1, Mylk4, 1110046J04Rik, Psmg4, Eci2, Rpp40, Gm40915, Txndc5, Gm47061, Smim13, Tmem170b, Hivep1, Sirt5, Mcur1, Gm27007, Gm34084,
Jarid2, ENSMUSG00000088189, ENSMUSG00000089131, Dek, ENSMUSG00000114681, Fam120a, 9530014B07Rik, Gm48623, Faf2, Zfp346, Pdlim7, Fam193b, Pcbd2, Slc25a48, Fbp2, Slc35d2, Zfp708, ENSMUSG00000044081, Zfp65, Zfp493, Fastkd3, Mtrr, Med10, Irx1, Gm47902,
D730050B12Rik, Mrpl36, Tert, Erap1, Rhobtb3, Arsk, Skic3, ENSMUSG00000089827, Cetn3, ENSMUSG00000097793, ENSMUSG00000089940, Gm29540, Mtx3, Cmya5, Gm16243, F2rl1, F2rl2, Hexb, Gm48070, Kdg4, Gm47533, ENSMUSG00000104214, Zswim6, ENSMUSG00000098836, ENSMUSG00000099323,
Gm48533, Gm15324, Slc38a9, Gpx8, Tmem267, 3110070M22Rik, Ccl28, ENSMUSG00000096793, Gm8206, ENSMUSG00000091676, ENSMUSG00000089785, ENSMUSG00000084541, Atxn7, Thoc7, Il3ra, Ppp3cb, 1810062O18Rik, Usp54, Ndst2, Kat6b, Comtd1, A430057M04Rik, Gm32307, Zmiz1, Gm47920,
ENSMUSG00000104183, Zcchc24, Il17rd, Mustn1, Bap1, Phf7, ENSMUSG00000115523, Wapl, ENSMUSG00000115007, Tspan14, Sftpd, Txndc16, Gpr137c, Styx, Ktn1, Gm37194, Zfp219, Gm49086, Trav7-1, Trav20, Trdd1, Psmb5, Homez, Ppp1r3e, ENSMUSG00000072492,
Ipo4, Xpo4, Gm49361, Shisa2, Tnfrsf19, Sacs, Trim13, Dleu7, Ctsb, Sox7, Kif13b, Nuggc, Trim35, 1700001G11Rik, Dpysl2, Gm5464, Ppp2r2a, ENSMUSG00000114697, Kctd9, Cdca2, Bmp1, Nudt18, Xpo7, Lrrc63, Gm48931,
Gm49002, Elf1, Gm41231, Lmo7, 4930432J09Rik, 4930449E01Rik, Gpc6, Sox21, Sox21os1, ENSMUSG00000077661, Gm33299, Osmr, Zfr, Gm49240, Mtmr12, Myo10, Cct5, Nipal2, Stk3, Gm15941, ENSMUSG00000115009, Fzd6, ENSMUSG00000097875, ENSMUSG00000097232, Angpt1,
ENSMUSG00000097805, ENSMUSG00000060530, Trps1, Enpp2, Gm26684, Zhx1, Gm29394, Tyw2, Rnf139, Gm49356, Sqle, Gm49497, Gsdmc4, Cyrib, Asap1, ENSMUSG00000115752, Phf20l1, Zfat, Gm7908, Them6, ENSMUSG00000100880, Eef1d, Tigd5, Iqank1, ENSMUSG00000088128,
Fbxl6, Slc52a2, Tonsl, Slc33a2, 1110038F14Rik, Apol6, ENSMUSG00000116413, Apol7a, Eif3d, C1qtnf6, Card10, Cdc42ep1, Triobp, Ankrd54, Eif3l, ENSMUSG00000085802, Dnal4, Rpl3, L3mbtl2, Ccdc134, Srebf2, ENSMUSG00000098745, ENSMUSG00000115931, Cyp2d40, Bik,
Gm49513, Phf21b, 5031439G07Rik, Gm4825, Trmu, Gm49548, Gramd4, Creld2, Alg12, Selenoo, Alg10, Mir7648, Kif21a, Zcrb1, Pphln1, Twf1, ENSMUSG00000097643, Gm17546, Amigo2, Endou, Ddx23, Rhebl1, Gm49442, Spats2, Nckap5l,
Bcdin3d, Gm49494, ENSMUSG00000100084, Tmt1a, Letmd1, ENSMUSG00000097827, Pou6f1, Smagp, Fignl2, Krt18, Spryd3, Soat2, Map3k12, Tarbp2, Zfp385a, Itga5, Pde1b, Ubald1, Anks3, Gm42477, Rogdi, Glyr1, Ubn1, Nagpa, ENSMUSG00000087168,
ENSMUSG00000116348, Clec16a, Mrtfb, Parn, Nde1, Ube2v2, Ppm1f, Rimbp3, Abcf3, Gm15760, ENSMUSG00000116922, Rfc4, ENSMUSG00000116733, Gm4521, Tprg1, Ccdc50, Atp13a4, Fam43a, ENSMUSG00000087605, ENSMUSG00000116617, ENSMUSG00000116793, Pigx, Cep19, Muc4, Sec22a,
Ildr1, Ndufb4, Gpr156, Tmem39a, Gm15575, Gm36939, ENSMUSG00000098472, 4932412D23Rik, Atp6v1a, Spice1, ENSMUSG00000087066, Zpld1, Nfkbiz, Cep97, Tomm70a, Gm49579, St3gal6, Gm25986, ENSMUSG00000102562, Mir155hg, ENSMUSG00000088249, Gm49226, ENSMUSG00000098604, ENSMUSG00000116993, Gm32865,
Tmem50b, Gart, ENSMUSG00000116964, ENSMUSG00000051297, Runx1, 1700029J03Rik, Dop1b, Gm48978, Ets2, Brwd1, ENSMUSG00000117289, Prdm15, C2cd2, A630089N07Rik, Gm29719, Gm33086, Gm34684, 4732491K20Rik, Slc22a1, Acat2, Wtap, ENSMUSG00000116851, Bicdl2, Paqr4, Prss22,
Abca3, E4f1, Zfp598, Rps2, Snora64, Snora78, ENSMUSG00000090101, Meiob, Fahd1, Telo2, Tsr3, Gnptg, Ube2i, Ciao3, Stub1, 1700022N22Rik, Axin1, Fam234a, Hba-ps4, Gm49874, Fance, Tead3, Bnip5, ENSMUSG00000117080, Srsf3,
Pi16, Ccdc167, ENSMUSG00000117434, Zfand3, Gm50019, Gm50249, ENSMUSG00000118157, Ndufv3, Zfp799, Zfp952, Rab11b, ENSMUSG00000090952, BC051226, Ring1, Mir219a-1, Gm26940, Mir219c, Slc39a7, Rxrb, Gm20427, H2-Oa, H2-DMb1, Ly6g5b, H2-Q10, Ddr1,
ENSMUSG00000092219, Trim15, Gabbr1, Ubd, H2-M3, ENSMUSG00000106106, 9130008F23Rik, Enpp4, Gtpbp2, Polh, Xpo5, Crip3, Dnph1, Cnpy3, Taf8, Ccnd3, Tspo2, ENSMUSG00000117009, Sh3gl1, Micos13, Dus3l, Mllt1, Slc25a23, Crb3, Tnfsf9,
Gm11110, Gm46575, Ppp4r1, Ralbp1, ENSMUSG00000117335, Ankrd12, ENSMUSG00000117315, Ndc80, Mettl4-ps1, Ehd3, Dpy30, Spast, Slc30a6, Crim1, ENSMUSG00000117648, Prkd3, Dhx57, Morn2, ENSMUSG00000117375, Map4k3, ENSMUSG00000054957, Eml4, ENSMUSG00000117611, Srbd1, ENSMUSG00000071036,
Socs5, C330024C12Rik, Foxn2, Zfp438, Kif5b, ENSMUSG00000117519, Epc1, Mir1893, Gm28529, Thoc1, Gata6, Gm50069, Impact, Rnf138, Rmp24, Stard4, Cdc25c, ENSMUSG00000097755, Egr1, Matr3, ENSMUSG00000091842, Ube2d2a, Ankhd1, Zmat2, Taf7,
Pcdhgc3, Fchsd1, ENSMUSG00000099157, Gm15333, Sh3rf2, Lars1, ENSMUSG00000099024, Dpysl3, ENSMUSG00000103616, Ticam2, Snx2, Csnk1g3, Prrc1, Slc12a2, Iigp1c, ENSMUSG00000085977, Camk2a, Bvht, Il17b, Gm9949, ENSMUSG00000114210, Gm50368, Gm50228, Chmp1b, Gm50169,
Seh1l, Gm26910, 4930503L19Rik, Stard6, Elac1, Me2, 1700034B16Rik, Pias2, F830208F22Rik, ENSMUSG00000117888, Gm30889, Gm50416, Ptgr3, Cyb5a, 1810055G02Rik, Gm36608, Chka, Acy3, Pold4, Rce1, Rbm4, Bbs1, Mrpl11, Yif1a, Drap1,
AI837181, Rnaseh2c, Ltbp3, Scyl1, Capn1, Rasgrp2, Rps6ka4, Macrod1, Mir6991, Wdr74, Tmem223, Polr2g, Ints5, Ganab, Eml3, Rom1, Fth1, Fads2, Fen1, Tmem258, Vps37c, Patl1, ENSMUSG00000111118, Gm47242, Pcsk5,
Zfand5, Gm50255, Cemip2, Tmem252, Rps15a-ps2, A930007I19Rik, Brd10, Gm50373, Gm50380, Atad1, Rnls, Fas, Slc16a12, Gm50116, Pank1, Hectd2, Fgfbp3, Marchf5, Tbc1d12, Hells, Frat2, Pgam1, Mms19, Ubtd1, Entpd7,
Mrpl43, Twnk, Lzts2, Sfxn3, Pprc1, Borcs7, Neurl1a, Gm50281, Sfr1, ENSMUSG00000097636, Tcf7l2, Trub1, Pdzd8, ENSMUSG00000110210, Emx2, Emx2os, ENSMUSG00000043623, Fam204a, Sfxn4, Prdx3, Csf2ra, Camk1d, Gm13219, Prkcq, Gm13293,
Pfkfb3, Gm37255, Rsu1, Gm13270, 4930426L09Rik, Pip4k2a, Yme1l1, Mastl, Il36a, Il36rn, Gm38383, Tubb4b, Tprn, Lrrc26, Edf1, Phpt1, Dnlz, ENSMUSG00000086779, Mymk, Vav2, Brd3os, Mrps2, Med27, Phyhd1, Nup188,
Dolk, Cstad, Tor1a, BC005624, Usp20, Fnbp1, Exosc2, Aif1l, Uck1, Golga2, Swi5, Gm37169, Cdk9, Mir2861, Mir3960, Sh2d3c, Ttc16, Ptrh1, Lrsam1, Rpl12, Gapvd1, ENSMUSG00000083533, Glt6d2, Morn5, Ndufa8,
Ptgs1, Or5c1, Mir5128, Wdr38, ENSMUSG00000085755, Golga1, Arl6ip6, Nr4a2, Gm13546, ENSMUSG00000086603, Cd302, Tbr1, Scn2a, Ttc21b, Spc25, Slc25a12, Itga6, Sp3os, Mtx2, ENSMUSG00000086813, Sestd1, Calcrl, Btbd18, Med19, Tmx2,
Gm28635, Cnot12, Celf1, Nr1h3, Arfgap2, Cstpp1, ENSMUSG00000087018, Prr5l, Gm13905, Trim44, Gm13872, Elf5, Gm13996, Hipk3, Bdnf, Muc15, Dph6, Gm13972, D330050G23Rik, Inafm2, Rpap1, Haus2, Lrrc57, Stard9, Tmem62,
ENSMUSG00000105465, Epb42, Trp53bp1, Pdia3, Catsper2, Serf2, Duoxa2, Duox2, Slc30a4, Dut, Secisbp2l, Gabpb1, ENSMUSG00000098024, Blvra, Stard7, ENSMUSG00000103957, Mal, Zc3h8, Zc3h6, Gm10762, Ptpra, Avp, Prnd, Gm38455, Btbd3,
ENSMUSG00000086384, Dtd1, Apmap, Entpd6, Abhd12, Tcf15, 6820408C15Rik, Zcchc3, Bcl2l1, Tm9sf4, Dnmt3b, ENSMUSG00000079000, Actl10, Zfp341, ENSMUSG00000097602, Chmp4b, Cep250, Ergic3, 6430550D23Rik, Norad, Rpn2, Mroh8, Ctnnbl1, Tti1, Rprd1b,
Mir7685, Gm24411, Mafb, Wfdc15a, Sdc4, Wfdc3, Cd40, ENSMUSG00000085274, Arfgef2, Cse1l, Zfas1, Gm25878, ENSMUSG00000098430, Ripor3, Gm14236, Gm52960, Cyp24a1, Vapb, Npepl1, Gnas, Phactr3, Adrm1, Lama5, Mrgbp, Gid8,
Ythdf1, Prpf6, Gm37616, Impa1, Zfand1, Snx16, Lrrcc1, Gm38151, Pde7a, BC002189, ENSMUSG00000048106, Cp, Ect2, 1700125G22Rik, Gm38362, Lrrc34, Lrriq4, Gm2979, Zfp639, Atp11b, Bbs7, Fgf2, Plk4, Naa15, Gm38252,
Gm37202, ENSMUSG00000103454, Nhlrc3, Proser1, Gm26671, Erich6, Gm24382, Mbnl1, Tiparp, Ift80, Smc4, Trim59, Etfdh, 4930579G24Rik, Map9, Rbm46, Tlr2, Mnd1, Lrba, Dclk2, Crabp2, Bcan, Iqgap3, Gm3764, Smg5,
Bglap3, Pmf1, Arhgef2, ENSMUSG00000093390, Cks1b, Shc1, Atp8b2, Dennd4b, Gatad2b, Crnn, Celf3, Zfp687, ENSMUSG00000085956, H2ac21, Gm15444, ENSMUSG00000106431, H2ac18, Gm20634, ENSMUSG00000105610, ENSMUSG00000093507, H4c14, Gm38227, ENSMUSG00000097299, Gja5, Bcl9,
Chd1l, Gm43075, Fmo5, Prkab2, Vtcn1, Slc16a1, Mov10, ENSMUSG00000105355, ENSMUSG00000098108, Tmem167b, Vav3, Ntng1, Ptbp2, Rwdd3, Prss12, ENSMUSG00000105784, Snora24, ENSMUSG00000104960, Gm43011, Larp7, Zgrf1, Ap1ar, Gm43653, Pla2g12a, Mcub,
Ppp3ca, 1110002E22Rik, Pkn2, 9530052C20Rik, Gm43646, Selenof, Hs2st1, Ccn1, ENSMUSG00000097183, Spata1, Pigk, Tmem68, Tgs1, Sdr16c5, Ubxn2b, Gm11809, ENSMUSG00000085558, Esrp1, Pdp1, 1700123M08Rik, Decr1, Nbn, Osgin2, Rmdn1, Fhl5,
ENSMUSG00000087316, Pm20d2, Rngtt, Gm11934, Mob3b, Ndufb6, Kif24, Nudt2, Sigmar1, Il11ra1, Fancg, Pigo, Unc13b, Polr1e, Trmt10b, ENSMUSG00000085876, Hemgn, Nans, Tgfbr1, Stx17, Nipsnap3b, Mexis, ENSMUSG00000083985, Gm12507, Epb41l4b,
ENSMUSG00000085654, Ugcg, ENSMUSG00000083979, E130308A19Rik, Snx30, Hdhd3, Whrn, Tex53, Trim32, Frem1, Ttc39b, Psip1, Mllt3, Gm12631, Klhl9, Gm26566, ENSMUSG00000084624, Dock7, Usp24, Dhcr24, Ndc1, Cpt2, Coa7, Btf3l4, Cdkn2c,
Bend5, Gm12830, Cyp4a31, Cyp4a32, Lrrc41, Uqcrh, ENSMUSG00000028700, ENSMUSG00000082592, Ccdc17, Tesk2, Plk3, Kif2c, 1700012C08Rik, Ipo13, Gm12898, ENSMUSG00000085203, Ppih, Gm45579, Ppie, Mir6398, Utp11, Fhl3, Yrdc, 1110065P20Rik, Mrps15,
Ago4, Smim12, Gjb3, Iqcc, Ccdc28b, Khdrbs1, 1700003M07Rik, Adgrb2, Srsf4, ENSMUSG00000083757, Snora16a, Snhg12, ENSMUSG00000105911, Rcc1, Snora73a, Snhg3, Sesn2, Gm12981, Eya3, Xkr8, Fgr, Kdf1, Nudc, Arid1a, Hmgn2,
Dhdds, Zfp593, Trim63, Aunip, Man1c1, ENSMUSG00000085002, Srrm1, Zfp46, Hnrnpr, ENSMUSG00000085833, Hp1bp3, ENSMUSG00000078519, Sh2d5, Pla2g2d, Capzb, 4933427I22Rik, Rcc2, Padi4, Epha2, Kazn, Vps13d, Agtrap, Mtor, ENSMUSG00000086606, Kif1b,
H6pd, Camta1, Nol9, Icmt, Tprg1l, Faap20, Slc35e2, Acap3, Pusl1, Isg15, Pex1, Rbm48, Crot, Gm42675, Sema3c, Gsap, Snhg26, Klhl7, Abcb8, Slc4a2, Agap3, Chpf2, Mir671, Kmt2c, Xrcc2,
Lmbr1, ENSMUSG00000097561, Ube3c, ENSMUSG00000087258, Agbl5, Emilin1, Abhd1, AI839979, Mrpl33, ENSMUSG00000107078, Ppp1cb, Depdc5, Ywhah, Slc5a1, Fam53a, ENSMUSG00000097271, Slbp, ENSMUSG00000106834, Rnf4, Htt, Sorcs2, D5Ertd579e, Bloc1s4, Gm43701, Mrfap1,
ENSMUSG00000107307, Rab28, Lap3, Ncapg, 1600023N17Rik, ENSMUSG00000029089, Adgra3, Gm42460, Zcchc4, Tbc1d19, Arap2, Gm43721, Tlr1, Tlr6, Smim14, Gm43552, ENSMUSG00000107195, Gm22929, Yipf7, Commd8, Gm42802, Cep135, Ppat, Paics, ENSMUSG00000087541,
Mob1b, Adamts3, Rassf6, Uso1, Septin11, Gm43173, Gm43681, Fras1, Bmp2k, Gm9484, Gm17092, Hnrnpd, ENSMUSG00000088742, Arhgap24, Aff1, Nudt9, Gm43545, Pkd2, Atp5me, ENSMUSG00000118523, Pcgf3, Tmem175, Gak, Chfr, Ddx51,
Noc4l, Gm42780, Cryba4, Coro1c, Git2, Acads, C330018A13Rik, Ccdc60, Suds3, Gm43342, Ptpn11, Hectd4, Trafd1, Gm42020, Acad10, Brap, Atp2a2, Ift81, Gm43411, Kdm2b, A930024E05Rik, Orai1, ENSMUSG00000106555, Gm38102, Denr,
Ccdc62, Arl6ip4, Gm43752, Zfp11, Psph, Cct6a, Chchd2l2, Gtf2ird2, Gm42885, Mir7228, Eif4h, Vgf, Epo, ENSMUSG00000029720, Lrch4, Ppp1r35, Azgp1, Gm42424, Gm42805, Lfng, Rnf216, Usp42, Bri3, Trrap, Zkscan14,
Gm43625, Gm15739, ENSMUSG00000104845, Gm15409, Hmgb1, B3glct, Gm21048, Casd1, Slc25a13, ENSMUSG00000065770, Mios, Thsd7a, Mdfic, Gm4876, ENSMUSG00000098570, Kcnd2, Tspan12, Gm30270, Aass, Fezf1, Snd1, Gm37940, Mkln1, Mkln1os, Podxl,
Gm43154, Chchd3, Cyren, Wdr91, Stmp1, Fam180a, Creb3l2, Braf, Trbv10, Zyx, Epha1, Zfp956, Zfp746, Gimap8, Tra2a, Spmip4, Gm6559, Gm4872, Fkbp14, Fkbp9, Ppm1k, Pyurf, Lancl2, Vopp1, Fam13a,
Rmnd5a, Polr1a, Ptcd3, Usp39, 0610030E20Rik, Mat2a, Particl, Tcf7l1, Mthfd2, Gm43890, Dusp11, 4930553P18Rik, Timcc, Gm44386, Gp9, ENSMUSG00000108120, Cnbp, ENSMUSG00000107798, Zxdc, Slc25a26, Lrig1, Eogt, Gm44065, Gm20696, Eif4e3,
ENSMUSG00000107989, Pdzrn3, Sumf1, ENSMUSG00000107458, Gm16433, Rad18, Gt(ROSA)26Sor, Gm17482, Tsen2, Mbd4, Ift122, Washc2, 9530062K07Rik, Rassf4, Ankrd26, Lrtm2, Fbxl14, Ninj2, Cecr2, Mical3, 1700063H04Rik, Pex5, Mir200c, Atn1, Gm45234,
Mlf2, Gm43635, Cracr2a, Gm44190, Foxm1, Rhno1, Gm16186, Ybx3, ENSMUSG00000107728, H2aj, ENSMUSG00000105415, Wbp11, Mgp, Pik3c2g, Slco1a5, Recql, Golt1b, Cmas, C2cd5, Etnk1, Gm15499, Bmal2, Ppfibp1, Ccdc91, ENSMUSG00000072660,
Dennd5b, AU018091, Tsen34, Mboat7, Zfp773, Chmp2a, ENSMUSG00000087915, Cabp5, Sae1, Ap2s1, Dact3, 9330104G04Rik, Mill2, Mypop, Dmwd, Snrpd2, Ppp1r37, Lncob1, Gm44658, Cadm4, Irgq, Gm53033, Gm4598, Arhgef1, Dedd2,
ENSMUSG00000108523, Zfp526, Cxcl17, Dmac2, B9d2, Itpkc, Coq8b, Sptbn4, Blvrb, ENSMUSG00000108592, Zfp607b, Psmc4, Eid2b, Supt5, Gmfg, Psmd8, Zfp74, Proser3, Kmt2b, Mir3569, Haus5, Gm21982, Usf2, ENSMUSG00000097750, ENSMUSG00000099536,
Pdcd2l, ENSMUSG00000108737, Gm35611, Gpatch1, Zfp507, E130304I02Rik, ENSMUSG00000108332, Zfp619, Zfp975, Klk1b1, Pnkp, Prr12, Rpl13a, Cd37, Ppfia3, Mtag2, Gm45619, Lin7b, Gys1, Ruvbl2, Plekha4, Ppp1r15a, Bcat2, Fut2, Dbp,
Saal1, Atp10a, Mkrn3, Nsmce3, Gm44754, 1700011C11Rik, Gm44645, Chaserr, St8sia2, AU020206, Mrps11, Mrpl46, Aen, Gm44706, Unc45a, Blm, Zfp592, Sytl2, Rab30, ENSMUSG00000074024, Gm18943, Serpinh1, Gdpd5, Rnf169, Arhgef17,
P2ry2, Fchsd2, ENSMUSG00000110239, Gm45837, Il18bp, Art5, Stim1, Gm45687, Trim30d, Dennd5a, Ipo7, ENSMUSG00000099803, Galnt18, Ccp110, Pdilt, Thumpd1, Dcun1d3, Polr3e, Mettl9, Igsf6, Tnrc6a, 3100003L05Rik, Nsmce1, Katnip, Gtf3c1,
Gm17137, Xpo6, Sgf29, 2510046G10Rik, Ypel3, ENSMUSG00000055323, Fimp1, Kif22, Dctpp1, Sephs2, Gm44729, Zfp768, Zfp747l1, Zfp764, Zfp689, B130055M24Rik, Srcap, 1700008J07Rik, Zfp629, Gm39090, Prss53, Rgs10, Gm44674, Mcmbp, Nsmce4a,
Tacc2, Dmbt1, Cpxm2, Gm15677, Oat, Edrf1, Dhx32, Dock1, 9430038I01Rik, Glrx3, Ppp2r2d, Mapk1ip1, Zfp511, Tubgcp2, Mtg1, Ifitm5, Ifitm3, Rassf7, Tspan4, Chid1, Brsk2, Krtap5-25, Ctsd, Cars1, ENSMUSG00000086828,
Cttn, Fcor, Gm39121, ENSMUSG00000089956, Ccl25, Elavl1, Efnb2, ENSMUSG00000040467, 4833411C07Rik, 3930402G23Rik, Ankrd10, Mir7238, Gm45592, Tubgcp3, 4931415C17Rik, Grk1, Rasa3, Upf3a, Fbxo25, Erich1, ENSMUSG00000074461, ENSMUSG00000098322, Gm22551, 6820431F20Rik, Nek5,
Vps36, Smim19, Slc20a2, Vdac3, Gm45555, Gm45237, Plpp5, Lsm1, Bag4, Hgsnat, Brf2, Gm26978, Saraf, Gm29243, Mfhas1, Gm35021, Lonrf1, Cyp4v3, Ankrd37, Snx25, Slc25a4, Sh3rf1, Klhl2, ENSMUSG00000110514, Zfp868,
Lsm4, Gm3336, Ocel1, Mrpl34, Colgalt1, Zfp961, 1700030K09Rik, ENSMUSG00000097000, Hmgxb4, Mcm5, Rbmxl1, Lsm6, Inpp4b, Rnf150, Scoc, Tecr, Ddx39a, Asf1b, Gm10644, Prkaca, Samd1, Yju2b, Gm50464, Nfix, Best2,
Orc6, ENSMUSG00000084895, Mylk3, ENSMUSG00000106513, Gm27168, Tent4b, Gm45290, Amfr, Gm15889, Katnb1, Kifc3, Setd6, ENSMUSG00000110661, Gm45887, Dync1li2, ENSMUSG00000110630, Matcap1, ENSMUSG00000110611, Fhod1, Hsd11b2, Ripor1, Carmil2, Tsnaxip1, Ranbp10, Mir7074
